Organism: Homo sapiens
Source: miEAA, miRPathDB GO Cellular component mature

microRNAs (13):
hsa-miR-1178-3p hsa-miR-193b-3p hsa-miR-3126-5p hsa-miR-3136-3p hsa-miR-331-3p hsa-miR-4492 hsa-miR-4498 hsa-miR-4505 hsa-miR-4787-5p hsa-miR-486-3p hsa-miR-5001-5p hsa-miR-5787 hsa-miR-6875-5p

microRNA set: cortical actin cytoskeleton
